# NANOG (Nanog homeobox)

Organism: Homo sapiens
Source: TransmiR v3, ChIP-seq

Level 1: binding at a predicted promoter (445):
hsa-mir-384, hsa-mir-3059, hsa-mir-5704, hsa-mir-5692b, hsa-mir-663a, hsa-mir-4499, hsa-mir-4666b, hsa-mir-4465, hsa-mir-371a, hsa-mir-7704, hsa-mir-3159, hsa-mir-10395, hsa-mir-6751, hsa-mir-23b, hsa-mir-6511a-2, hsa-mir-4472-1, hsa-mir-7107, hsa-mir-3529, hsa-mir-205, hsa-mir-8053, hsa-mir-4297, hsa-mir-619, hsa-mir-6131, hsa-mir-4712, hsa-mir-570,
hsa-mir-3188, hsa-mir-6084, hsa-mir-12132, hsa-mir-548ao, hsa-mir-6757, hsa-mir-5194, hsa-mir-4780, hsa-mir-4500, hsa-mir-11399, hsa-mir-3680-2, hsa-mir-4795, hsa-let-7c, hsa-mir-675, hsa-mir-328, hsa-mir-670, hsa-mir-8076, hsa-mir-603, hsa-mir-5708, hsa-mir-6886, hsa-mir-671, hsa-mir-5002, hsa-mir-181c, hsa-mir-505, hsa-mir-182, hsa-mir-3155a,
hsa-mir-373, hsa-mir-4737, hsa-mir-548ar, hsa-mir-11401, hsa-mir-3691, hsa-mir-4672, hsa-mir-6773, hsa-mir-564, hsa-mir-8059, hsa-mir-6745, hsa-mir-4683, hsa-mir-421, hsa-mir-141, hsa-mir-1184-1, hsa-mir-548o, hsa-mir-204, hsa-mir-4310, hsa-mir-3199-1, hsa-mir-4514, hsa-mir-548h-2, hsa-mir-3143, hsa-mir-3714, hsa-mir-3190, hsa-mir-330, hsa-mir-8078,
hsa-mir-3171, hsa-mir-3131, hsa-mir-5579, hsa-mir-4640, hsa-mir-4658, hsa-mir-4708, hsa-mir-649, hsa-mir-4749, hsa-mir-6529, hsa-mir-520a, hsa-mir-1302-5, hsa-mir-484, hsa-mir-3915, hsa-mir-5011, hsa-mir-8075, hsa-mir-3678, hsa-mir-3648-2, hsa-mir-6863, hsa-mir-1843, hsa-mir-4454, hsa-mir-5698, hsa-mir-550b-1, hsa-mir-492, hsa-mir-3166, hsa-mir-551a,
hsa-mir-3128, hsa-mir-548am, hsa-mir-4802, hsa-mir-548ag-1, hsa-mir-4754, hsa-mir-4289, hsa-mir-3180-4, hsa-mir-4670, hsa-mir-661, hsa-mir-6867, hsa-mir-12119, hsa-mir-1271, hsa-mir-3688-2, hsa-mir-3665, hsa-mir-200c, hsa-mir-4520-2, hsa-mir-7162, hsa-mir-1284, hsa-mir-3919, hsa-mir-27b, hsa-mir-4329, hsa-mir-3174, hsa-mir-320c-1, hsa-mir-7844, hsa-mir-6772,
hsa-mir-486-2, hsa-mir-4773-1, hsa-mir-6724-3, hsa-mir-4778, hsa-mir-759, hsa-mir-6835, hsa-mir-612, hsa-mir-1285-2, hsa-mir-9851, hsa-mir-515-2, hsa-mir-4460, hsa-mir-1183, hsa-mir-2052, hsa-mir-8085, hsa-mir-9985, hsa-mir-193a, hsa-mir-4660, hsa-mir-16-1, hsa-mir-548ak, hsa-mir-615, hsa-mir-3926-2, hsa-mir-335, hsa-mir-455, hsa-mir-760, hsa-mir-107,
hsa-mir-12118, hsa-mir-26b, hsa-mir-124-3, hsa-mir-512-2, hsa-mir-124-2, hsa-mir-5087, hsa-mir-2467, hsa-mir-8064, hsa-mir-519c, hsa-mir-9-1, hsa-mir-4761, hsa-mir-3649, hsa-mir-3679, hsa-mir-4508, hsa-mir-4258, hsa-mir-519e, hsa-mir-4441, hsa-mir-4437, hsa-mir-6882, hsa-mir-140, hsa-mir-4787, hsa-mir-3908, hsa-mir-577, hsa-mir-4317, hsa-mir-12130,
hsa-mir-512-1, hsa-mir-1302-9, hsa-mir-4509-1, hsa-mir-526b, hsa-mir-548z, hsa-mir-4432, hsa-mir-548d-2, hsa-mir-33b, hsa-mir-325, hsa-mir-5688, hsa-mir-4425, hsa-mir-6754, hsa-mir-4999, hsa-mir-6859-2, hsa-mir-4307, hsa-mir-606, hsa-mir-3928, hsa-mir-4302, hsa-mir-4666a, hsa-mir-3139, hsa-mir-6076, hsa-mir-6788, hsa-mir-4440, hsa-mir-1258, hsa-mir-568,
hsa-mir-3622a, hsa-mir-548aa-2, hsa-mir-762, hsa-mir-3675, hsa-mir-548al, hsa-mir-3613, hsa-mir-873, hsa-mir-12121, hsa-mir-4477a, hsa-mir-520e, hsa-mir-28, hsa-mir-10398, hsa-mir-9986, hsa-mir-548at, hsa-mir-2276, hsa-mir-4747, hsa-mir-4768, hsa-mir-135b, hsa-mir-4638, hsa-mir-3913-2, hsa-mir-6077, hsa-mir-219b, hsa-mir-378a, hsa-mir-3913-1, hsa-mir-8063,
hsa-mir-6842, hsa-mir-4678, hsa-mir-3150b, hsa-mir-1296, hsa-mir-10394, hsa-mir-6090, hsa-mir-6068, hsa-mir-1180, hsa-mir-9902-2, hsa-mir-5683, hsa-mir-569, hsa-mir-6872, hsa-mir-10396a, hsa-mir-9-2, hsa-mir-4522, hsa-mir-6770-2, hsa-mir-9899, hsa-mir-4488, hsa-mir-128-1, hsa-mir-6513, hsa-mir-146b, hsa-mir-371b, hsa-mir-5696, hsa-mir-139, hsa-mir-181d,
hsa-mir-2392, hsa-mir-5192, hsa-mir-10523, hsa-mir-6083, hsa-mir-639, hsa-mir-3924, hsa-mir-6876, hsa-mir-4299, hsa-mir-6777, hsa-mir-3180-3, hsa-mir-3960, hsa-mir-12122, hsa-mir-7151, hsa-mir-4697, hsa-mir-711, hsa-mir-10393, hsa-mir-4757, hsa-mir-12126, hsa-mir-4759, hsa-mir-1275, hsa-mir-4736, hsa-mir-1302-10, hsa-mir-129-2, hsa-mir-12128, hsa-mir-372,
hsa-mir-3692, hsa-mir-153-1, hsa-mir-6728, hsa-mir-7978, hsa-mir-4530, hsa-mir-1225, hsa-mir-3942, hsa-mir-3145, hsa-mir-4466, hsa-mir-5188, hsa-mir-378h, hsa-mir-1323, hsa-mir-12131, hsa-mir-96, hsa-mir-6784, hsa-mir-3646, hsa-mir-3976, hsa-mir-548q, hsa-mir-6134, hsa-mir-197, hsa-mir-12120, hsa-mir-3674, hsa-mir-9898, hsa-mir-4496, hsa-mir-6132,
hsa-mir-6850, hsa-mir-3180-2, hsa-mir-708, hsa-mir-4710, hsa-mir-10397, hsa-mir-10399, hsa-mir-9718, hsa-mir-210, hsa-mir-7974, hsa-mir-2114, hsa-mir-563, hsa-mir-4632, hsa-mir-548f-5, hsa-mir-4755, hsa-mir-1302-3, hsa-mir-3661, hsa-mir-1273c, hsa-mir-642b, hsa-mir-6081, hsa-mir-12124, hsa-mir-5700, hsa-mir-3914-1, hsa-mir-12127, hsa-mir-520f, hsa-mir-5100,
hsa-mir-374a, hsa-mir-15a, hsa-mir-12125, hsa-mir-3167, hsa-mir-3681, hsa-mir-4304, hsa-mir-4793, hsa-mir-1301, hsa-mir-515-1, hsa-mir-3648-1, hsa-mir-614, hsa-mir-498, hsa-mir-3943, hsa-mir-187, hsa-mir-6715a, hsa-mir-4464, hsa-mir-6814, hsa-mir-1244-4, hsa-mir-4716, hsa-mir-548j, hsa-mir-3169, hsa-mir-4794, hsa-mir-3927, hsa-mir-3178, hsa-mir-613,
hsa-mir-6080, hsa-mir-4312, hsa-mir-4726, hsa-mir-5694, hsa-mir-6755, hsa-mir-4713, hsa-mir-125b-2, hsa-mir-10525, hsa-mir-3180-5, hsa-mir-7-3, hsa-mir-99a, hsa-mir-6775, hsa-mir-24-1, hsa-mir-6724-1, hsa-mir-6817, hsa-mir-6796, hsa-mir-548t, hsa-mir-6716, hsa-mir-4667, hsa-mir-4734, hsa-mir-374b, hsa-mir-5004, hsa-mir-802, hsa-mir-6089-1, hsa-mir-548au,
hsa-mir-4767, hsa-mir-629, hsa-mir-10396b, hsa-mir-6721, hsa-mir-548ae-2, hsa-mir-6779, hsa-mir-4290, hsa-mir-9903, hsa-mir-12133, hsa-mir-339, hsa-mir-26a-1, hsa-mir-6800, hsa-mir-3135b, hsa-mir-1305, hsa-mir-6740, hsa-mir-4696, hsa-mir-1283-1, hsa-mir-6737, hsa-mir-3198-1, hsa-mir-3180-1, hsa-mir-4785, hsa-mir-5093, hsa-mir-5010, hsa-mir-3183, hsa-mir-4728,
hsa-mir-4271, hsa-mir-4701, hsa-mir-3184, hsa-mir-596, hsa-mir-545, hsa-mir-1297, hsa-mir-625, hsa-mir-1910, hsa-mir-876, hsa-mir-5787, hsa-mir-2861, hsa-mir-6808, hsa-mir-605, hsa-mir-548v, hsa-mir-12136, hsa-mir-320d-2, hsa-mir-9-3, hsa-mir-504, hsa-mir-6724-2, hsa-mir-4472-2, hsa-mir-6506, hsa-mir-3147, hsa-mir-4296, hsa-mir-6129, hsa-mir-4487,
hsa-mir-12114, hsa-mir-6724-4, hsa-mir-3134, hsa-mir-4746, hsa-mir-4509-3, hsa-mir-345, hsa-mir-183, hsa-mir-548p, hsa-mir-4751, hsa-mir-4311, hsa-mir-7845, hsa-mir-3690-1, hsa-mir-10401, hsa-mir-7846, hsa-mir-4256, hsa-mir-607, hsa-mir-1262, hsa-mir-7159, hsa-mir-4733, hsa-mir-4684

Level 2: binding at a promoter supported by high-throughput data (563):
hsa-let-7a-1 hsa-let-7d hsa-let-7f-1 hsa-let-7i hsa-mir-101-2 hsa-mir-103a-1 hsa-mir-103a-2 hsa-mir-106a hsa-mir-106b hsa-mir-1178 hsa-mir-1181 hsa-mir-1200 hsa-mir-1203 hsa-mir-1226 hsa-mir-1227 hsa-mir-1233-1 hsa-mir-1233-2 hsa-mir-1236 hsa-mir-1238 hsa-mir-1243 hsa-mir-1244-1 hsa-mir-1248 hsa-mir-1251 hsa-mir-1252 hsa-mir-1254-1
hsa-mir-1255b-2 hsa-mir-1256 hsa-mir-1266 hsa-mir-1270 hsa-mir-1273d hsa-mir-1273h hsa-mir-1277 hsa-mir-1278 hsa-mir-1281 hsa-mir-1285-1 hsa-mir-1287 hsa-mir-1288 hsa-mir-1289-1 hsa-mir-1290 hsa-mir-1291 hsa-mir-1292 hsa-mir-1293 hsa-mir-1302-11 hsa-mir-1302-4 hsa-mir-1303 hsa-mir-1304 hsa-mir-1306 hsa-mir-1307 hsa-mir-130a hsa-mir-130b
hsa-mir-1322 hsa-mir-1343 hsa-mir-135a-2 hsa-mir-138-1 hsa-mir-1469 hsa-mir-148b hsa-mir-149 hsa-mir-1539 hsa-mir-15b hsa-mir-16-2 hsa-mir-17 hsa-mir-181a-2 hsa-mir-181b-2 hsa-mir-1825 hsa-mir-184 hsa-mir-186 hsa-mir-188 hsa-mir-18a hsa-mir-18b hsa-mir-1909 hsa-mir-190a hsa-mir-191 hsa-mir-1913 hsa-mir-1914 hsa-mir-194-1
hsa-mir-198 hsa-mir-19a hsa-mir-19b-1 hsa-mir-19b-2 hsa-mir-20a hsa-mir-20b hsa-mir-21 hsa-mir-2110 hsa-mir-2116 hsa-mir-215 hsa-mir-216b hsa-mir-218-2 hsa-mir-219a-2 hsa-mir-22 hsa-mir-2277 hsa-mir-2278 hsa-mir-2355 hsa-mir-25 hsa-mir-2909 hsa-mir-296 hsa-mir-298 hsa-mir-301a hsa-mir-301b hsa-mir-302a hsa-mir-302b
hsa-mir-302c hsa-mir-302d hsa-mir-3064 hsa-mir-30a hsa-mir-30b hsa-mir-30c-1 hsa-mir-30c-2 hsa-mir-30d hsa-mir-30e hsa-mir-31 hsa-mir-3115 hsa-mir-3116-1 hsa-mir-3119-2 hsa-mir-3121 hsa-mir-3122 hsa-mir-3126 hsa-mir-3130-2 hsa-mir-3132 hsa-mir-3133 hsa-mir-3136 hsa-mir-3137 hsa-mir-3140 hsa-mir-3146 hsa-mir-3150a hsa-mir-3152
hsa-mir-3153 hsa-mir-3157 hsa-mir-3158-1 hsa-mir-3160-1 hsa-mir-3161 hsa-mir-3162 hsa-mir-3163 hsa-mir-3164 hsa-mir-3165 hsa-mir-3173 hsa-mir-3175 hsa-mir-3176 hsa-mir-3177 hsa-mir-3179-1 hsa-mir-3179-4 hsa-mir-3181 hsa-mir-3189 hsa-mir-3192 hsa-mir-3193 hsa-mir-3198-2 hsa-mir-3199-2 hsa-mir-32 hsa-mir-320a hsa-mir-320b-2 hsa-mir-324
hsa-mir-33a hsa-mir-3605 hsa-mir-3607 hsa-mir-361 hsa-mir-3610 hsa-mir-3614 hsa-mir-3615 hsa-mir-3618 hsa-mir-362 hsa-mir-3620 hsa-mir-3621 hsa-mir-363 hsa-mir-3651 hsa-mir-3652 hsa-mir-3653 hsa-mir-3654 hsa-mir-3655 hsa-mir-3656 hsa-mir-3657 hsa-mir-3662 hsa-mir-367 hsa-mir-3677 hsa-mir-3684 hsa-mir-378d-2 hsa-mir-378g
hsa-mir-378j hsa-mir-3909 hsa-mir-3912 hsa-mir-3916 hsa-mir-3917 hsa-mir-3921 hsa-mir-3922 hsa-mir-3926-1 hsa-mir-3936 hsa-mir-3938 hsa-mir-3939 hsa-mir-3940 hsa-mir-3944 hsa-mir-3973 hsa-mir-423 hsa-mir-425 hsa-mir-4263 hsa-mir-4281 hsa-mir-4295 hsa-mir-4308 hsa-mir-4315-1 hsa-mir-4315-2 hsa-mir-4423 hsa-mir-4427 hsa-mir-4428
hsa-mir-4434 hsa-mir-4435-1 hsa-mir-4435-2 hsa-mir-4438 hsa-mir-4444-1 hsa-mir-4447 hsa-mir-4448 hsa-mir-4449 hsa-mir-4450 hsa-mir-4451 hsa-mir-4452 hsa-mir-4453 hsa-mir-4457 hsa-mir-4459 hsa-mir-4467 hsa-mir-4470 hsa-mir-4473 hsa-mir-4474 hsa-mir-4479 hsa-mir-4482 hsa-mir-4485 hsa-mir-4486 hsa-mir-4489 hsa-mir-449a hsa-mir-449b
hsa-mir-449c hsa-mir-4503 hsa-mir-4504 hsa-mir-4511 hsa-mir-4512 hsa-mir-4515 hsa-mir-4517 hsa-mir-4523 hsa-mir-4525 hsa-mir-4534 hsa-mir-454 hsa-mir-4633 hsa-mir-4639 hsa-mir-4642 hsa-mir-4644 hsa-mir-4646 hsa-mir-4647 hsa-mir-4651 hsa-mir-4652 hsa-mir-4653 hsa-mir-4655 hsa-mir-4657 hsa-mir-4659a hsa-mir-4663 hsa-mir-4665
hsa-mir-4668 hsa-mir-4676 hsa-mir-4677 hsa-mir-4680 hsa-mir-4690 hsa-mir-4691 hsa-mir-4695 hsa-mir-4699 hsa-mir-4706 hsa-mir-4707 hsa-mir-4709 hsa-mir-4720 hsa-mir-4721 hsa-mir-4723 hsa-mir-4727 hsa-mir-4729 hsa-mir-4730 hsa-mir-4735 hsa-mir-4738 hsa-mir-4741 hsa-mir-4742 hsa-mir-4743 hsa-mir-4744 hsa-mir-4745 hsa-mir-4748
hsa-mir-4750 hsa-mir-4753 hsa-mir-4762 hsa-mir-4765 hsa-mir-4771-2 hsa-mir-4775 hsa-mir-4779 hsa-mir-4781 hsa-mir-4782 hsa-mir-4784 hsa-mir-4796 hsa-mir-4797 hsa-mir-4799 hsa-mir-4800 hsa-mir-4803 hsa-mir-4804 hsa-mir-488 hsa-mir-491 hsa-mir-499a hsa-mir-5000 hsa-mir-5001 hsa-mir-5006 hsa-mir-5009 hsa-mir-500a hsa-mir-500b
hsa-mir-501 hsa-mir-502 hsa-mir-5047 hsa-mir-5088 hsa-mir-5089 hsa-mir-5090 hsa-mir-5091 hsa-mir-5094 hsa-mir-5096 hsa-mir-5187 hsa-mir-532 hsa-mir-544b hsa-mir-548a-3 hsa-mir-548ac hsa-mir-548ah hsa-mir-548an hsa-mir-548aw hsa-mir-548bb hsa-mir-548c hsa-mir-548d-1 hsa-mir-548e hsa-mir-548f-3 hsa-mir-548h-3 hsa-mir-548k hsa-mir-548l
hsa-mir-548o-2 hsa-mir-548s hsa-mir-548u hsa-mir-548w hsa-mir-548x hsa-mir-548y hsa-mir-550a-1 hsa-mir-550a-3 hsa-mir-553 hsa-mir-554 hsa-mir-558 hsa-mir-5581 hsa-mir-5582 hsa-mir-5584 hsa-mir-5585 hsa-mir-5586 hsa-mir-5587 hsa-mir-5588 hsa-mir-559 hsa-mir-561 hsa-mir-562 hsa-mir-567 hsa-mir-5682 hsa-mir-5687 hsa-mir-5690
hsa-mir-5695 hsa-mir-5697 hsa-mir-5706 hsa-mir-571 hsa-mir-580 hsa-mir-581 hsa-mir-582 hsa-mir-583 hsa-mir-584 hsa-mir-585 hsa-mir-586 hsa-mir-588 hsa-mir-589 hsa-mir-591 hsa-mir-592 hsa-mir-593 hsa-mir-597 hsa-mir-600 hsa-mir-601 hsa-mir-6070 hsa-mir-6073 hsa-mir-6079 hsa-mir-609 hsa-mir-611 hsa-mir-6124
hsa-mir-6125 hsa-mir-6133 hsa-mir-616 hsa-mir-623 hsa-mir-624 hsa-mir-626 hsa-mir-627 hsa-mir-628 hsa-mir-630 hsa-mir-632 hsa-mir-635 hsa-mir-636 hsa-mir-637 hsa-mir-638 hsa-mir-640 hsa-mir-641 hsa-mir-643 hsa-mir-647 hsa-mir-648 hsa-mir-6501 hsa-mir-6505 hsa-mir-6508 hsa-mir-6511a-1 hsa-mir-6511b-1 hsa-mir-6511b-2
hsa-mir-6512 hsa-mir-6514 hsa-mir-6515 hsa-mir-6516 hsa-mir-658 hsa-mir-659 hsa-mir-660 hsa-mir-664a hsa-mir-664b hsa-mir-6717 hsa-mir-6719 hsa-mir-6729 hsa-mir-6730 hsa-mir-6733 hsa-mir-6734 hsa-mir-6735 hsa-mir-6736 hsa-mir-6738 hsa-mir-6741 hsa-mir-6743 hsa-mir-6746 hsa-mir-6747 hsa-mir-6748 hsa-mir-6749 hsa-mir-6750
hsa-mir-6752 hsa-mir-6753 hsa-mir-6758 hsa-mir-6759 hsa-mir-6761 hsa-mir-6762 hsa-mir-6764 hsa-mir-6766 hsa-mir-6767 hsa-mir-6768 hsa-mir-6769a hsa-mir-6770-1 hsa-mir-6770-3 hsa-mir-6774 hsa-mir-6778 hsa-mir-6780b hsa-mir-6781 hsa-mir-6783 hsa-mir-6785 hsa-mir-6786 hsa-mir-6789 hsa-mir-6790 hsa-mir-6791 hsa-mir-6793 hsa-mir-6797
hsa-mir-6798 hsa-mir-6799 hsa-mir-6801 hsa-mir-6802 hsa-mir-6803 hsa-mir-6804 hsa-mir-6805 hsa-mir-6806 hsa-mir-6807 hsa-mir-6810 hsa-mir-6812 hsa-mir-6816 hsa-mir-6819 hsa-mir-6820 hsa-mir-6821 hsa-mir-6822 hsa-mir-6823 hsa-mir-6824 hsa-mir-6825 hsa-mir-6826 hsa-mir-6827 hsa-mir-6828 hsa-mir-6829 hsa-mir-6830 hsa-mir-6831
hsa-mir-6832 hsa-mir-6833 hsa-mir-6834 hsa-mir-6837 hsa-mir-6839 hsa-mir-6840 hsa-mir-6841 hsa-mir-6843 hsa-mir-6844 hsa-mir-6847 hsa-mir-6848 hsa-mir-6851 hsa-mir-6852 hsa-mir-6853 hsa-mir-6854 hsa-mir-6855 hsa-mir-6856 hsa-mir-6857 hsa-mir-6859-3 hsa-mir-6861 hsa-mir-6862-1 hsa-mir-6862-2 hsa-mir-6864 hsa-mir-6865 hsa-mir-6866
hsa-mir-6868 hsa-mir-6870 hsa-mir-6873 hsa-mir-6874 hsa-mir-6877 hsa-mir-6878 hsa-mir-6879 hsa-mir-6881 hsa-mir-6883 hsa-mir-6884 hsa-mir-6885 hsa-mir-6889 hsa-mir-6890 hsa-mir-6892 hsa-mir-6894 hsa-mir-6895 hsa-mir-7-1 hsa-mir-7106 hsa-mir-7109 hsa-mir-7110 hsa-mir-7111 hsa-mir-7113 hsa-mir-7114 hsa-mir-7150 hsa-mir-7161
hsa-mir-744 hsa-mir-761 hsa-mir-765 hsa-mir-769 hsa-mir-7703 hsa-mir-7705 hsa-mir-7706 hsa-mir-7843 hsa-mir-7851 hsa-mir-7855 hsa-mir-7856 hsa-mir-7976 hsa-mir-8055 hsa-mir-8072 hsa-mir-8073 hsa-mir-8077 hsa-mir-8082 hsa-mir-8086 hsa-mir-8485 hsa-mir-874 hsa-mir-877 hsa-mir-887 hsa-mir-922 hsa-mir-92a-1 hsa-mir-92a-2
hsa-mir-92b hsa-mir-93 hsa-mir-933 hsa-mir-937 hsa-mir-940 hsa-mir-941-1 hsa-mir-941-2 hsa-mir-941-3 hsa-mir-941-4 hsa-mir-941-5 hsa-mir-942 hsa-mir-943 hsa-mir-95
